Mammalian orthoreovirus 1 Lang: curated Gene Ontology annotations
Source: UniProt-GOA
Evidence codes: EXP inferred from experiment; IDA direct assay; ISS sequence or structural similarity

ATP hydrolysis activity (molecular function, GO:0016887)
- L3 (Inner capsid protein lambda-1): enables, ISS

cytoplasmic viral factory (cellular component, GO:0039714)
- M3 (Protein mu-NS): located in, IDA PMID:15858004

host cell cytoplasm (cellular component, GO:0030430)
- S4 (Outer capsid protein sigma-3): located in, ISS
- S3 (Protein sigma-NS): located in, ISS
- M3: located in, EXP PMID:28794026

host cell nucleus (cellular component, GO:0042025)
- S4: located in, ISS

viral capsid (cellular component, GO:0019028)
- S1 (Outer capsid protein sigma-1): part of, IDA PMID:16216585
- M2 (Outer capsid protein mu-1): part of, IDA PMID:16216585
